microRNA set: 2'-deoxyribonucleotide biosynthetic process (GO:0009265)
Species: Homo sapiens
Database: miEAA, GO Annotations indirect mature

microRNAs (111):
- hsa-miR-2276-5p
- hsa-miR-877-3p
- hsa-miR-6785-5p
- hsa-miR-98-5p
- hsa-miR-1-3p
- hsa-let-7d-5p
- hsa-miR-3169
- hsa-miR-30c-5p
- hsa-miR-1294
- hsa-miR-3184-5p
- hsa-miR-24-3p
- hsa-miR-4520-5p
- hsa-miR-8068
- hsa-miR-3529-5p
- hsa-miR-665
- hsa-miR-6887-3p
- hsa-let-7a-5p
- hsa-miR-6768-5p
- hsa-miR-6795-3p
- hsa-miR-20b-5p
- hsa-miR-4768-3p
- hsa-miR-423-5p
- hsa-miR-101-3p
- hsa-miR-26a-5p
- hsa-miR-582-5p
- hsa-miR-6863
- hsa-miR-155-5p
- hsa-miR-202-3p
- hsa-miR-92a-3p
- hsa-miR-4458
- hsa-miR-193b-3p
- hsa-miR-30e-5p
- hsa-miR-1321
- hsa-miR-8082
- hsa-miR-34a-5p
- hsa-miR-6083
- hsa-miR-4796-3p
- hsa-miR-192-5p
- hsa-miR-484
- hsa-let-7i-5p
- hsa-miR-3064-5p
- hsa-miR-30b-5p
- hsa-miR-4700-3p
- hsa-miR-4794
- hsa-let-7g-5p
- hsa-miR-4668-3p
- hsa-miR-106b-5p
- hsa-miR-4515
- hsa-miR-17-5p
- hsa-miR-3609
- hsa-miR-342-3p
- hsa-miR-425-5p
- hsa-miR-3689d
- hsa-miR-6133
- hsa-miR-4672
- hsa-miR-4710
- hsa-miR-519d-3p
- hsa-miR-4328
- hsa-miR-4755-3p
- hsa-miR-6831-5p
- hsa-miR-4534
- hsa-miR-4739
- hsa-miR-186-5p
- hsa-miR-149-5p
- hsa-miR-20a-5p
- hsa-miR-3927-3p
- hsa-miR-4756-5p
- hsa-miR-6826-3p
- hsa-miR-6851-5p
- hsa-miR-6873-5p
- hsa-miR-6778-3p
- hsa-miR-6888-5p
- hsa-miR-6129
- hsa-miR-30d-5p
- hsa-let-7f-5p
- hsa-miR-323b-5p
- hsa-miR-526b-3p
- hsa-miR-7843-3p
- hsa-let-7c-5p
- hsa-miR-494-5p
- hsa-miR-30a-5p
- hsa-miR-548ah-5p
- hsa-miR-149-3p
- hsa-miR-5006-5p
- hsa-miR-33a-3p
- hsa-miR-106a-5p
- hsa-miR-142-3p
- hsa-miR-4728-5p
- hsa-miR-4316
- hsa-miR-6504-5p
- hsa-miR-219b-3p
- hsa-let-7e-5p
- hsa-miR-655-5p
- hsa-miR-6840-3p
- hsa-miR-100-5p
- hsa-miR-4510
- hsa-miR-6130
- hsa-miR-302f
- hsa-miR-4500
- hsa-miR-664a-5p
- hsa-let-7b-5p
- hsa-miR-7855-5p
- hsa-miR-127-5p
- hsa-miR-379-5p
- hsa-miR-6127
- hsa-miR-4802-5p
- hsa-miR-410-5p
- hsa-miR-211-5p
- hsa-miR-6883-5p
- hsa-miR-6807-5p
- hsa-miR-93-5p
